sterol 12-alpha-hydroxylase activity
Gallus gallus, Gene Ontology annotations

Catalysis of the reaction: a steroid + reduced [NADPH--hemoprotein reductase] + O2 = a 12-alpha-hydroxysteroid + oxidized [NADPH--hemoprotein reductase]- H2O +H+.

Identifier: GO:0008397
Parent terms: is a steroid hydroxylase activity; is a oxidoreductase activity, acting on paired donors, with incorporation or reduction of molecular oxygen, reduced flavin or flavoprotein as one donor, and incorporation of one atom of oxygen
Aspect: molecular function
Evidence codes: IBA biological aspect of ancestor; IEA electronic annotation

Genes annotated directly (1):
- ACKR2 (atypical chemokine receptor 2): enables, IBA; IEA
